hsa-miR-676
Homo sapiens, Harmonizome dataset TargetScan Predicted Nonconserved microRNA Targets

microRNA 676. microRNAs (miRNAs) are short (20-24 nt) non-coding RNAs that are involved in post-transcriptional regulation of gene expression in multicellular organisms by affecting both the stability and translation of mRNAs. miRNAs are transcribed by RNA polymerase II as part of capped and polyadenylated primary transcripts (pri-miRNAs) that can be either protein-coding or non-coding. The primary transcript is cleaved by the Drosha ribonuclease III enzyme to produce an approximately 70-nt stem-loop precursor miRNA (pre-miRNA), which is further cleaved by the cytoplasmic Dicer ribonuclease to generate the mature miRNA and antisense miRNA star (miRNA*) products. The mature miRNA is incorporated into a RNA-induced silencing complex (RISC), which recognizes target mRNAs through imperfect base pairing with the miRNA and most commonly results in translational inhibition or destabilization of the target mRNA. The RefSeq represents the predicted microRNA stem-loop. [provided by RefSeq, Sep 2009] (NCBI Entrez Gene Database, 100500887)

Link: http://www.targetscan.org/cgi-bin/targetscan/vert_70/targetscan.cgi?mirg=hsa-miR-676
Set type: microRNA
Association: target gene-microRNA associations predicted using nonconserved miRNA seed sequences
Measurement: association by computational motif search

Genes (334):
FAM241B, PSTPIP2, GFPT2, PRSS35, MND1, NUCLEOLIN, TRIOBP, VLDLR, TAS2R7, CLTRN, C1orf141, ITGB8, RFXAP, ABCC6, ACTN1, PLCB1, ZNF235, LANCL3, PPIL3, C14orf119, COL10A1, CNBD2, ZNF20, CPLX4, UGT2B11,
SLC39A2, PFKFB2, CHM, MTRF1, TMEM230, TMED2, ZNF175, ZIK1, SMPDL3B, KLHL4, PRMT2, CCDC107, RAB27A, MKX, COBLL1, CLVS1, CHRFAM7A, EDARADD, MIGA1, MAPKAPK3, TMEM169, PTPRB, CBX3, CREB5, OBI1,
FKBP14, SLC17A6, CACYBP, LIPA, MLPH, TICAM1, EXD2, LIPM, SREK1, CEP350, FANCD2OS, ANP32B, FAN1, ZNF233, MACO1, ZNF2, DISC1, EIF5B, GGPS1, GOLPH3L, BPIFC, SLC44A3, RNFT2, ABCC4, SPIN4,
ZNF33A, MTRES1, ZNF615, CCDC34, PTPRN2, SKA3, HM13, LRRK2, MEGF11, OCSTAMP, CAPN6, CDC42EP3, ELOVL6, DNAJB6, NEK5, APEH, CNPY1, ZC3H7A, LIMK2, SLC35F1, GDI2, MED11, PCF11, FBXO40, ZBTB11,
RDX, ZC3HAV1, CPOX, KAT2B, OR12D3, SLC25A17, TPM1, ECPAS, TEX15, MARVELD3, UBR5, IRS1, DIRAS2, TENM2, CMPK1, ADAMTSL1, MS4A10, BUB1B, FAM81A, BCCIP, MCF2L, CD34, CRY1, PRAMEF19, RASGRP1,
SH3GLB1, PCDH17, SH2B3, MRPL33, WBP4, MYCBP2, SHC4, GAPT, PLRG1, LOC391003, FAAH2, KLRD1, MRPS23, SEC22B, UBE2D4, DLD, RBM41, EHF, KIF18A, AKAP19, HSDL2, PDCD5, WWP2, GOPC, LAMA4,
OPALIN, GPX5, NFE2L2, TMEM243, HNRNPH2, ZNF850, BLID, SRFBP1, EID1, ZNF716, ANO1, NPM1, SFXN3, MIMS2, NALCN, MMGT1, UBXN4, CAPRIN1, ZFP1, GOLPH3, ENPEP, GON7, PPP1CC, CEP44, SPRED1,
SENP7, SIAH3, DENND1B, RSL1D1, PCDH18, GALNT6, KNL1, ITSN2, ARPP19, IER3IP1, ZBTB24, PDCD2, MYLK2, CCDC191, MANSC1, RND1, CD58, NEU3, HSF1, STAG3L4, PGM5, SEMA6D, TFAP2D, ISCA2, MATN2,
RPL36A-HNRNPH2, PIGM, ATP1B4, KERA, SYNJ2, CDC14A, HOXA13, ZNF510, KRTAP4-8, PRELID3B, SCEL, CHRNB2, ZNF518B, CREB3L2, IL20RA, PACC1, ATP8A2, CDKN2C, CSNK1G1, ZNF605, CYBB, REXO1L1P, PDK3, TSPYL1, GDAP1,
SERTAD4, SLC13A3, SHPRH, DSP, ZNF112, ST6GAL1, PABPC4L, ZNF627, TM4SF20, KRTAP4-11, ZPLD1, ALG9, ASCC3, PDLIM5, MTCL2, AEBP2, PALD1, LRRC75A, IFNK, ZCCHC14, EFR3A, NCOA1, NFIB, MTURN, KLF8,
USP8, WDR55, ATG14, PFDN1, ANKRD44, EYA4, FAM13C, ARHGEF3, MAP3K13, TASOR, MKI67, KNSTRN, TMED5, VIRMA, TMEM87B, CNOT4, KLRK1, SMIM8, HSPA12B, ATP6V1G1, KCTD9, MIA3, DSTYK, CCNB1, SPOCK3,
NVL, PKP4, CFAP263, ERMN, EMSY, SLC17A5, KLRC4-KLRK1, RBBP9, NAPB, BNC1, DDI1, MEGF10, ZNF585B, NMNAT2, RMI1, VGLL3, NMNAT1, ST6GALNAC5, TEP1, RAB33B, ZBTB21, PTGFR, HORMAD1, EDNRA, FBXO9,
NTAQ1, SLC6A15, POLR3A, TET2, IL7, MAPK6, ZNF518A, PDE1A, PCDH7, TRIM49, CHIA, RHBDL2, C1QTNF3, RAD54L2, MMP25, ZNF322, PRNP, LILRB4, UBE2D2, HOXD13, ZBTB8A, TCEAL1, CDH22, RERG, TRIM49C,
MUC20, ZNF322P1, CLIP1, TRIM32, ITSN1, RGS16, TRIM49D1, BCL9, TRIM35
